# thyroid-stimulating hormone receptor activity

Organism: Macaca mulatta
Source: Gene Ontology annotations
Aspect: molecular function
Evidence codes: IBA biological aspect of ancestor; IEA electronic annotation

Combining with thyroid-stimulating hormone to initiate a change in cell activity.

Genes annotated directly (1):
- TSHR (thyroid stimulating hormone receptor): enables, IBA; IEA

Identifier: GO:0004996
Synonyms: thyroid stimulating hormone receptor activity; thyrotropin receptor; TSH receptor activity
Parent terms: is a G protein-coupled receptor activity; is a protein-hormone receptor activity
